pheromone induced dauer formation enhanced
Caenorhabditis elegans, WormBase phenotype annotations

Animals enter the dauer stage when exposed to lower concentrations or shorter exposure times of chemicals that induce dauer formation compared to that observed in control animals.

Identifier: WBPhenotype:0000130
Parent terms: is a pheromone induced dauer formation variant

Genes whose perturbation gives this phenotype (15):
- unc-60 (Actin-depolymerizing factor 2): (allele) WBPaper00035502
- flp-6 (QQDSEVEREMM): (allele) WBPaper00053388
- flp-18 (SVPGVLRF-amide 3): (allele) WBPaper00053388
- rict-1 (RICTOR_N domain-containing protein;Rapamycin-insensitive companion of mTOR domain-containing protein): (allele) WBPaper00053668
- ins-35 (INSulin related): (allele) WBPaper00041267; (RNAi) WBPaper00041267
- F02E8.9 (ncRNA): (allele) WBPaper00031897
- hsd-1 (3beta-hydroxysteroid dehydrogenase/Delta(5)-Delta(4) isomerase 1): (allele) WBPaper00031897
- flp-2 (SPREPIRF-amide): (allele) WBPaper00053388
- sdf-9 (Protein sdf-9): (allele) WB:WBVar00088720
- shk-1 (Potassium voltage-gated channel protein shk-1): (allele) WBPaper00041267
- W07E11.1 (glutamate synthase (NADH)): (allele) WBPaper00053388
- egl-4 (cGMP-dependent protein kinase;cGMP-dependent protein kinase egl-4): (allele) WBPaper00004310
- oga-1 (protein O-GlcNAcase): (allele) WBPaper00035502
- flp-34 (FMRF-Like Peptide): (allele) WBPaper00053388
- ncr-1 (NPC intracellular cholesterol transporter 1 homolog 1): (allele) WBPaper00031897
